# RNA cap binding complex

Organism: Drosophila melanogaster
Source: Gene Ontology annotations
Aspect: cellular component
Evidence codes: IBA biological aspect of ancestor; IMP mutant phenotype

A protein complex that binds to an RNA cap structure to mediate RNA processing and/or translation initiation.

Genes annotated directly (1):
- mxt (mextli): part of, IMP PMID:23716590; IBA

Further genes annotated to more specific terms (15):
Cbp20, Cbp80, CG7907, eIF4A, eIF4E1, eIF4E3, eIF4E4, eIF4E5, eIF4E6, eIF4E7, eIF4EHP, eIF4G1, eIF4G2, Gyf, NAT1

Identifier: GO:0034518
Parent terms: is a intracellular protein-containing complex
Child terms with annotated genes: nuclear cap binding complex (3); eukaryotic translation initiation factor 4F complex (12)
